microRNA set: NLGN2
Species: Homo sapiens
Database: miEAA, NPInter precursor

microRNAs (2):
hsa-mir-150, hsa-mir-24-1
